Organism: Macaca mulatta
Source: Gene Ontology annotations
Aspect: biological process
Evidence codes: IEA electronic annotation

Genes annotated directly (1):
- KIT (KIT proto-oncogene, receptor tyrosine kinase): involved in, IEA

GO term: melanocyte adhesion
The attachment of a melanocyte to another cell via adhesion molecules.
Identifier: GO:0097326
Parent terms: is a epithelial cell-cell adhesion
